GO term: DNA-binding transcription factor activity, RNA polymerase II-specific (part 1 of 2)
Species: Homo sapiens
Database: Gene Ontology annotations
Description: A DNA-binding transcription factor activity that modulates the transcription of specific gene sets transcribed by RNA polymerase II.
Identifier: GO:0000981
Synonyms: RNA polymerase II transcription factor activity, sequence-specific DNA binding; RNA polymerase II transcription factor activity, sequence-specific transcription regulatory region DNA binding; sequence-specific DNA binding RNA polymerase II transcription factor activity
Parent terms: is a DNA-binding transcription factor activity
Child terms with annotated genes: DNA-binding transcription repressor activity, RNA polymerase II-specific (303); DNA-binding transcription activator activity, RNA polymerase II-specific (454); nuclear receptor activity (59)
Aspect: molecular function
Evidence codes: IBA biological aspect of ancestor; IC inferred by curator; IDA direct assay; IEA electronic annotation; IMP mutant phenotype; ISA sequence alignment; ISS sequence or structural similarity; NAS non-traceable author statement; TAS traceable author statement

Genes annotated directly (128):
- ADNP (activity dependent neuroprotector homeobox): enables, ISS; IEA; ISA
- ARID3C (AT-rich interaction domain 3C): enables, IDA (part of macrophage differentiation; occurs in monocyte; occurs in nucleus; has input JUNB; has input STAT3) PMID:38231884
- ARNT (aryl hydrocarbon receptor nuclear translocator): contributes to, IDA PMID:7539918; IDA PMID:8756616 | enables, ISA
- ARNT2 (aryl hydrocarbon receptor nuclear translocator 2): enables, IDA PMID:24465693; IBA; ISA
- ARX (aristaless related homeobox): enables, IDA PMID:16301625; IEA; IBA; ISA
- ATF2 (activating transcription factor 2): enables, IC PMID:19861239; IDA PMID:2529117; IBA; IEA; 1 more
- ATF4 (activating transcription factor 4): contributes to, IEA | enables, IDA PMID:11478948; IDA (has input HSPA5) PMID:12871976; ISA
- BHLHE40 (basic helix-loop-helix family member e40): enables, IDA PMID:12397359; ISS; IBA; IEA; 1 more
- BMAL1 (basic helix-loop-helix ARNT like 1): enables, ISS; IBA; ISA
- BMAL2 (basic helix-loop-helix ARNT like 2): enables, IDA PMID:15147242; IBA; ISA
- CLOCK (clock circadian regulator): enables, IEA; ISS; IBA; ISA
- CREB1 (cAMP responsive element binding protein 1): enables, IDA PMID:19861239; IBA; IEA; ISA
- CREB3 (cAMP responsive element binding protein 3): enables, IDA PMID:16940180; IBA; ISA
- E2F1 (E2F transcription factor 1): enables, IMP PMID:20040599; IBA; ISA
- EBF4 (EBF transcription factor 4): enables, IDA PMID:35939714; IBA; ISA; IEA
- EGR2 (early growth response 2): enables, IDA PMID:17717711; IBA; IEA; ISA
- ELF2 (E74 like ETS transcription factor 2): enables, IDA PMID:8756667; IBA; ISA
- ELK1 (ETS transcription factor ELK1): enables, IDA (has input CCL5; occurs in T cell) PMID:10799319; IBA; ISA
- ESRRB (estrogen related receptor beta): enables, IDA PMID:17920186; ISS; ISA
- ETS1 (ETS proto-oncogene 1, transcription factor): enables, IDA (has input RNAcentral:URS000075C381_9606) PMID:21711453; IBA; ISA
- FOSL2 (FOS like 2, AP-1 transcription factor subunit): contributes to, IDA (part of transforming growth factor beta1 production; occurs in nucleus; has input TGFB1) PMID:16327802 | enables, ISA
- FOXE1 (forkhead box E1): enables, IMP PMID:12165566; IMP PMID:16882747; IMP PMID:20094846; IMP PMID:20484477; 5 more
- FOXI3 (forkhead box I3): enables, IDA (part of regulation of transcription by RNA polymerase II) PMID:37041148; IBA
- FOXN4 (forkhead box N4): enables, ISS; IEA; ISA
- GATA2 (GATA binding protein 2): enables, IDA (has input RNAcentral:URS0000759B6D_9606; occurs in endothelial cell of umbilical vein) PMID:27780851; IEA; IBA
- GATA3 (GATA binding protein 3): enables, IDA PMID:20484083; IEA; IBA; ISA
- GATA5 (GATA binding protein 5): enables, IEA; ISS (has input NOS3; occurs in embryo; occurs in outflow tract); IBA; ISA
- GATA6 (GATA binding protein 6): enables, IMP PMID:21127043; IBA; IEA; ISA
- GCM1 (GCM transcription factor 1): enables, IDA PMID:23867755; IDA PMID:27917469; IBA; ISA
- GCM2 (GCM transcription factor 2): enables, IMP PMID:20190276; IMP PMID:27745835; IBA; ISA
- GFI1B (growth factor independent 1B transcriptional repressor): enables, NAS PMID:15920471
- GSX2 (GS homeobox 2): enables, IMP PMID:31412107; IEA; IBA; ISA
- GTF2I (general transcription factor IIi): enables, NAS PMID:23229069
- GTF2IRD1 (GTF2I repeat domain containing 1): enables, NAS PMID:23229069; NAS PMID:9774679
- GTF2IRD2 (GTF2I repeat domain containing 2): enables, NAS PMID:23229069
- GTF2IRD2B (GTF2I repeat domain containing 2B): enables, NAS PMID:23229069
- HAND1 (heart and neural crest derivatives expressed 1): enables, IDA PMID:16043483; IBA; ISA
- HAND2 (heart and neural crest derivatives expressed 2): enables, ISS; IBA; IEA
- HEY1 (hes related family bHLH transcription factor with YRPW motif 1): enables, IDA PMID:21290414; IBA; ISA
- HEY2 (hes related family bHLH transcription factor with YRPW motif 2): enables, IDA PMID:21290414; IBA; ISA
- HEYL (hes related family bHLH transcription factor with YRPW motif like): enables, IDA PMID:21290414; IBA; ISA
- HIF1A (hypoxia inducible factor 1 subunit alpha): contributes to, IDA PMID:7539918; IDA PMID:8756616 | enables, IDA (part of cellular response to hypoxia; has input COXFA4L2) PMID:22100406; IDA PMID:8387214; IDA PMID:9079689; ISS (part of negative regulation of reactive oxygen species biosynthetic process; occurs in dendritic cell; occurs in nucleus; has input COXFA4L2); 3 more
- HIF3A (hypoxia inducible factor 3 subunit alpha): enables, IDA PMID:11573933; IDA PMID:31768607; IBA; ISA
- HSF1 (heat shock transcription factor 1): enables, IDA (has input SPI1; happens during macrophage differentiation) PMID:24504023; ISA; IEA
- HSF4 (heat shock transcription factor 4): enables, IDA PMID:8972228; ISA; IEA
- IRF3 (interferon regulatory factor 3): enables, IDA PMID:8524823; IBA; IEA; ISA
- IRF5 (interferon regulatory factor 5): enables, IDA PMID:12600985; IDA PMID:25326418; IBA; IEA; 1 more
- IRF7 (interferon regulatory factor 7): enables, IDA PMID:17404045; IBA; IEA; ISA
- IRF8 (interferon regulatory factor 8): enables, TAS PMID:1460054; IBA; ISA
- JUN (Jun proto-oncogene, AP-1 transcription factor subunit): contributes to, IDA (part of transforming growth factor beta1 production; occurs in nucleus; has input TGFB1) PMID:16327802 | enables, IDA PMID:19861239; IDA PMID:21113145; IDA PMID:2833704; IBA; 1 more
- KLF11 (KLF transcription factor 11): enables, IDA PMID:21171965; IBA; ISA
- KLF2 (KLF transcription factor 2): enables, IMP (has input RNAcentral:URS00000D864F_9606; has input RNAcentral:URS00004F4657_9606) PMID:22327366; IBA; ISA
- KLF7 (KLF transcription factor 7): enables, IDA PMID:9774444; IBA; ISA
- LEF1 (lymphoid enhancer binding factor 1): enables, IDA PMID:18794125; IBA
- LMX1B (LIM homeobox transcription factor 1 beta): enables, IEA; ISS (has input WNT1; has input PITX3; has input NR4A2; has input LMX1A; has input MSX1); IBA; ISA
- MAX (MYC associated transcriptional regulator X): enables, IDA PMID:8425218; ISA
- MAZ (MYC associated zinc finger protein): enables, IDA (has input PDPN) PMID:25487955; IBA; IEA
- MEF2A (myocyte enhancer factor 2A): enables, IDA PMID:10748098; IDA PMID:16484498; IDA PMID:20590529; IBA; 2 more
- MEF2C (myocyte enhancer factor 2C): enables, IDA PMID:8455629; IBA; ISA; IEA; 1 more
- MEF2D (myocyte enhancer factor 2D): enables, IDA PMID:20590529; IBA; ISA; IEA
- MYC (MYC proto-oncogene, bHLH transcription factor): enables, IDA PMID:10723141; IMP PMID:25956029; IDA PMID:9924025; IBA; 1 more
- MYF5 (myogenic factor 5): enables, TAS PMID:2311584; IBA; ISA
- MYOD1 (myogenic differentiation 1): enables, TAS PMID:1846704; IBA; ISA
- NFATC1 (nuclear factor of activated T cells 1): enables, ISS; IBA; ISA
- NFIB (nuclear factor I B): enables, IDA PMID:19540848; IDA PMID:9099724; IBA; ISA
- NFIX (nuclear factor I X): enables, TAS PMID:7937100; IBA; ISA
- NFKB1 (nuclear factor kappa B subunit 1): enables, IDA PMID:17426251; IMP (has input IL1B; has input IL6) PMID:26801246; IBA; ISA
- NKX3-1 (NK3 homeobox 1): enables, IDA PMID:18794125; IEA; IBA; ISA
- NPAS4 (neuronal PAS domain protein 4): enables, IDA PMID:24465693; IBA; IEA; ISA
- NR4A1 (nuclear receptor subfamily 4 group A member 1): enables, IDA PMID:18690216; IDA PMID:8121493; IDA PMID:9315652; IBA; 1 more
- NR5A1 (nuclear receptor subfamily 5 group A member 1): enables, IDA PMID:21412441; ISA
- NR5A2 (nuclear receptor subfamily 5 group A member 2): enables, TAS PMID:9786908; ISA
- PAX6 (paired box 6): enables, IDA PMID:20592023; IEA; IBA; ISA
- PBX1 (PBX homeobox 1): enables, IEA; ISS; ISA
- PDX1 (pancreatic and duodenal homeobox 1): contributes to, IEA | enables, IMP PMID:15862113; IEA; IBA; ISA
- PITX2 (paired like homeodomain 2): enables, IDA PMID:9685346; IEA; IBA; ISA
- POU1F1 (POU class 1 homeobox 1): enables, IDA PMID:26612202; IDA PMID:9685346; IEA; IBA; 1 more
- POU2F1 (POU class 2 homeobox 1): enables, IMP PMID:11380252; IEA; IBA; ISA
- POU4F1 (POU class 4 homeobox 1): enables, IDA (has input RIT2; occurs in neuron) PMID:23805044; IEA; ISS; IBA; 1 more
- POU4F2 (POU class 4 homeobox 2): enables, IDA (has input RIT2; occurs in neuron) PMID:23805044; IEA; ISS; IBA; 1 more
- POU5F1 (POU class 5 homeobox 1): enables, IEA; ISS; IBA
- RELA (RELA proto-oncogene, NF-kB subunit): enables, IDA (occurs in corneal epithelial cell; has input CXCL8; part of tumor necrosis factor-mediated signaling pathway) PMID:21343177; IDA (occurs in endothelial cell of umbilical vein; has input RNAcentral:URS00004C46CF_9606; part of canonical NF-kappaB signal transduction) PMID:23878390; IDA PMID:3091258; IBA; 2 more
- RFX1 (regulatory factor X1): enables, TAS PMID:8289803; IBA; ISA
- RFX3 (regulatory factor X3): enables, TAS PMID:8289803; IBA; ISA
- RORB (RAR related orphan receptor B): enables, ISS; ISA
- RORC (RAR related orphan receptor C): enables, ISS; ISA
- SMAD1 (SMAD family member 1): enables, IDA PMID:12270938; IDA PMID:9389648; IBA; IEA; 1 more
- SMAD3 (SMAD family member 3): enables, IDA PMID:21947082; IBA; ISA
- SOX17 (SRY-box transcription factor 17): enables, ISS; IEA; ISA
- SOX21 (SRY-box transcription factor 21): enables, NAS PMID:10441749; ISA
- SOX9 (SRY-box transcription factor 9): enables, IDA PMID:20484372; IDA PMID:21412441; IBA; IEA; 1 more
- SP1 (Sp1 transcription factor): enables, IDA (has input FASLG; part of positive regulation of transcription by RNA polymerase II; part of positive regulation of apoptotic signaling pathway) PMID:18293083; IBA; ISA
- SP100 (SP100 nuclear body protein): enables, IDA PMID:14647468; IDA PMID:15247905; IDA PMID:16873258; IBA
- SREBF1 (sterol regulatory element binding transcription factor 1): enables, IDA (part of positive regulation of cholesterol biosynthetic process) PMID:12177166; IDA PMID:32322062; IMP PMID:32497488; IBA; 2 more
- SREBF2 (sterol regulatory element binding transcription factor 2): enables, IDA (part of positive regulation of cholesterol biosynthetic process) PMID:12177166; IDA PMID:32322062; IMP (occurs in nucleus) PMID:32497488; IDA (part of positive regulation of cholesterol biosynthetic process) PMID:38503280; 2 more
- SRY (sex determining region Y): enables, IDA PMID:21412441; ISA
- STAT1 (signal transducer and activator of transcription 1): enables, IDA PMID:11972023; IDA PMID:21268089; IDA (part of regulation of transcription by RNA polymerase II; part of cell surface receptor signaling pathway via JAK-STAT; occurs in nucleus) PMID:28753426; IDA (part of cell surface receptor signaling pathway via JAK-STAT; part of cellular response to interferon-beta; occurs in nucleus) PMID:28753426; 3 more
- STAT2 (signal transducer and activator of transcription 2): enables, IDA (part of regulation of transcription by RNA polymerase II) PMID:9020188; IBA; ISA
- STAT3 (signal transducer and activator of transcription 3): enables, IDA PMID:17344214; IDA (has input GSDMC; part of response to hypoxia) PMID:32929201; IMP PMID:38404237; IBA; 1 more
- STAT6 (signal transducer and activator of transcription 6): enables, IMP PMID:36884218; IBA; ISA; IEA
- TBX20 (T-box transcription factor 20): enables, IDA PMID:19762328; IBA; IEA; ISA
- TBX5 (T-box transcription factor 5): enables, IDA PMID:29174768; IBA; ISA
- TBXT (T-box transcription factor T): enables, IDA PMID:21632880; IBA; ISA
- TCF4 (transcription factor 4): enables, IBA; IEA; ISA; ISS PMID:8978694
- TCF7L2 (transcription factor 7 like 2): enables, IDA (part of canonical Wnt signaling pathway; has input CDH1) PMID:19443654; IBA
- TEAD1 (TEA domain transcription factor 1): enables, IMP (has input RNAcentral:URS000077BBBB_9606) PMID:26045994; IBA; ISA
- TFAP2A (transcription factor AP-2 alpha): enables, IDA PMID:12586840; IDA PMID:21084835; IDA PMID:7555706; ISA
- TFAP2B (transcription factor AP-2 beta): enables, IDA PMID:7555706; IEA; ISA
- TFAP4 (transcription factor AP-4): enables, IDA PMID:2833704; IBA; ISA
- TFE3 (transcription factor binding to IGHM enhancer 3): enables, IDA PMID:24448649; IEA; IBA; ISA
- TP53 (tumor protein p53): enables, IDA PMID:17310983; IDA (part of RNA polymerase II preinitiation complex assembly) PMID:24289924; IDA PMID:24652652; IDA PMID:34381247; 5 more
- TP73 (tumor protein p73): enables, IDA PMID:24652652; IBA; ISA
- TPRX1 (tetrapeptide repeat homeobox 1): enables, IDA PMID:36074823; ISA
- TPRX2 (tetrapeptide repeat homeobox 2): enables, IDA PMID:36074823; IEA; IBA
- TPRXL (tetrapeptide repeat homeobox like (pseudogene)): enables, IDA PMID:36074823
- TWIST1 (twist family bHLH transcription factor 1): enables, IDA PMID:17332325; IEA; IBA; ISA
- USF1 (upstream transcription factor 1): contributes to, IEA | enables, IMP PMID:18234320; IDA PMID:2249772; IMP PMID:8576131; IBA; 1 more
- USF2 (upstream transcription factor 2, c-fos interacting): enables, IMP PMID:8576131; IBA; ISA
- WIZ (WIZ zinc finger): enables, IDA PMID:25789554; IBA
- XBP1 (X-box binding protein 1): enables, ISS (part of positive regulation of cytokine production involved in inflammatory response; occurs in dendritic cell; occurs in nucleus); IBA; ISS (part of endoplasmic reticulum unfolded protein response) PMID:20408817
- YY1 (YY1 transcription factor): enables, IDA (part of regulation of transcription by RNA polymerase II) PMID:15329343; IBA
- ZFHX3 (zinc finger homeobox 3): enables, TAS PMID:1719379; IEA; IBA; ISA
- ZFP91 (ZFP91 zinc finger protein, atypical E3 ubiquitin ligase): enables, IDA PMID:34936696
- ZGLP1 (zinc finger GATA like protein 1): enables, ISS; IBA; IEA
- ZNF579 (zinc finger protein 579): enables, IDA PMID:32096311
- ZNF609 (zinc finger protein 609): enables, ISS; IEA
- ZNF644 (zinc finger protein 644): enables, IDA PMID:25789554; IBA
- ZNF711 (ZFX family zinc finger ZNF711): enables, ISS PMID:32406922

Genes annotated directly: enables, IBA (481):
ZNF35, ZNF623, ZNF716, ZNF322, ZNF556, ZNF490, ZNF792, ZNF776, ZBTB9, ZSCAN26, YY2, SALL1, ZSCAN25, SCRT1, ZNF705D, ZNF682, ZNF699, ZNF705EP, ZNF354B, ZNF569, ZNF250, ZNF563, ZNF398, ZNF599, ZFP14,
ZNF85, MYB, DACH2, RLF, ZBTB7B, ZBTB42, ZNF14, ZFP42, NRF1, TCF24, ZNF705G, ZNF239, ZNF430, FOXL3, ZNF77, ZSCAN32, ZSCAN2, MYCLP1, PLAG1, OSR2, ZSCAN4, ZSCAN9, ZNF280D, ZSCAN20, ZNF470,
DUX3, ZNF727, ZNF132, ZNF286A, ZNF528, ZNF461, ZNF846, ATMIN, ZNF253, ZNF141, WT1, ZFP57, ZNF181, ZNF546, ZNF17, ZNF69, ZNF418, ZNF121, ZNF689, ZNF551, ZNF780A, ZNF582, MZF1, ZFP41, ZNF793,
ZNF19, ZNF24, GLI3, ZSCAN16, ZNF136, HIC1, ZKSCAN1, ZNF816, ZFP82, ZNF670, ZNF552, ZNF628, ZNF320, GLIS2, ZNF625, ZNF584, ZNF875, ZNF90, ZNF492, ZNF697, ZNF397, ZNF436, ZBTB47, ZNF66, ZNF724,
ZIC2, ZNF221, ZNF709, ZNF654, ZFP37, CC2D1B, ZNF789, ZNF251, ZNF718, ZNF616, ZNF695, ZNF778, OVOL1, ZBTB40, NACC2, ZBTB38, ZNF189, ZNF79, ZNF624, ZNF280A, ZNF124, PURG, ZNF165, ZNF355P, ZNF536,
ZNF37A, ZNF573, ZNF44, ZNF441, ZNF74, ZNF799, GLIS1, MYBL2, ZNF83, ZNF813, ZNF248, ZNF354C, ZNF23, ZIC1, ZNF423, ZNF316, ZBTB41, ZNF280B, ZNF257, NFX1, ZNF765, ZNF652, ZNF367, ZNF417, ZNF81,
ZNF560, ZIK1, ZNF823, ZNF496, ZBTB7A, ZNF510, ZNF460, ZBTB4, ZNF878, ZKSCAN5, ZNF404, ZNF180, ZNF3, ZNF236, ZNF75D, NTN1, ZNF880, ZNF557, ZNF117, ZNF548, ZNF680, GLI4, ZNF143, ZNF853, ZNF558,
ZNF578, GZF1, ZIM3, PRDM2, ZNF300, ZNF274, ZNF302, ZNF791, ZKSCAN7, ZNF517, ZNF205, ZNF195, ZNF25, ZSCAN23, PEG3, ZNF75A, ZNF696, ZNF334, SALL4, ZNF28, ZNF549, ZNF10, ZNF433, ZBTB11, ZNF426,
MYBL1, SP140L, ZNF286B, ZNF627, ZNF500, ZNF211, ZNF12, ZNF726P1, ZNF440, KLF18, SALL2, CASZ1, ZNF486, ZNF587, ZNF547, ZSCAN29, ZNF491, ZNF837, ZNF772, ZNF449, ZNF467, ZNF263, SKIL, ZNF575, ZNF852,
ZNF571, ZNF454, ZSCAN5A, ZFP92, ZNF891, ZNF728, ZNF626, ETV3L, SKOR1, RBAK, ZBTB21, ZNF256, ZNF620, ZNF391, NACC1, GLI2, ZNF730, ZNF736, ZNF444, ZIC5, ZNF570, GLIS3, ZNF722, ZNF681, ZNF630,
DUX4, ZNF607, ZNF790, ZNF587B, ZNF146, ZSCAN5C, ZFP1, ZBTB3, ZNF419, ZNF502, ZFY, CDC5L, ZNF98, ERFL, ZNF20, ZNF443, ZNF93, ZNF317, CARF, ZNF133, ZNF142, SP140, ZNF439, ZNF550, ZNF675,
ZNF480, ZNF32, ZNF154, ZFP69B, ZNF420, ZNF619, ZNF705B, ZNF665, ZNF425, HIVEP3, ZNF408, ZNF764, ZNF219, ZNF254, ZNF416, GATAD2A, ZNF284, ZNF415, CPHXL2, ZNF723, ZNF583, MYPOP, CPHXL, ZNF292, ZNF92,
ZNF429, ZNF805, ZNF137P, MAFG, ZNF674, ZNF8, ZNF844, ZIC3, ZNF621, ZNF479, ZNF713, ZNF324, ZNF749, ZNF714, ZNF260, ZNF787, ZNF518B, ZSCAN10, ZSCAN12, ZNF646, ZNF677, ZNF679, ZNF678, OVOL2, ZNF684,
ZNF135, ZNF16, ZNF648, GATAD2B, ZNF506, ZSCAN30, HIVEP2, ZNF559, ZNF213, PURB, ZNF232, ZNF888, ZNF438, ZNF554, ZNF76, CC2D1A, ZNF566, ZNF431, ZSCAN21, ZFP2, ZNF766, ZNF281, ZSCAN5B, ZNF785, ZNF611,
ZNF614, ZNF75CP, ZNF343, MYNN, ZKSCAN3, EOMES, ZBTB7C, ZNF529, ZNF595, SKOR2, TBR1, PURA, TCF7L1, ZNF266, ZNF527, ZNF275, HIVEP1, ZNF735, LRRFIP1, ZNF177, CREBRF, ZNF829, ZNF514, ZSCAN22, ZFP90,
ZNF442, FOXO3B, ZNF860, ZNF732, ZNF768, ZIC4, ZNF777, ZNF483, ZNF287, ZNF341, ZNF586, ZNF324B, ZNF57, ZNF610, ZKSCAN8, ZNF333, ZNF100, ZNF169, ZNF304, ZNF337, ZNF184, ZNF540, ZNF774, NTN3, PRDM4,
SP110, ZNF761, ZNF879, ZNF80, ZNF568, ZNF215, TWIST2, ZNF30, SALL3, ZNF468, PLAGL2, ZNF283, ZSCAN18, ZNF664, SCRT2, ZNF394, ZNF596, ZNF773, ZNF577, ZNF217, ZNF737, ZNF264, ZNF771, LOC124905412, ZNF354A,
ZNF701, ETV2, ZNF182, DMTF1, ZSCAN31, ZNF451, ZNF311, ZNF280C, NFXL1, ZFP30, ZSCAN5DP, ZNF70, DUX4L9, ZBTB18, ZNF883, ZNF562, ZBTB8A, ZNF519, SKI, ZNF669, ZFP3, ZNF273, ZNF641, ZNF18, ZNF516,
ZNF565, ZNF7, ZNF138, ZFP69, ZKSCAN2, ZNF530, ZNF347, ZNF700, ZNF655, ZNF101, ZNF160, ZNF534, ZNF202, ZNF114, ZNF775, ZNF471, ZNF676, ZNF331, ZFAT, ZNF555, ZNF518A, ZNF876P, ZNF543, ZNF140, TCF7,
ZKSCAN4, ZNF672, ZNF561, ZNF892, ZFP28, ZNF34

Genes annotated directly: enables, ISA (90):
DMRTC2, NR2F6, ZNF580, FOXR1, UBP1, HSFX3, RXRB, PBX4, RXRG, ZBED2, ZNF740, NR1I3, ZBTB34, MEIS2, ZBTB46, GMEB2, RARB, THAP1, AHRR, NFIL3, VDR, GRHL1, NR6A1, FOXP4, FOXG1,
RARG, AHR, PPARA, FOXN2, FOXP1, ZBED4, THAP11, FOXR2, FOXM1, NR2C1, RARA, TGIF2, ESRRA, ZBED6, HSFY1, ZBTB32, TFCP2, SOX4, SOX3, NR3C2, NR2C2, ZBTB37, MEIS3, ADNP2, NR1D1,
TGIF2LX, TGIF1, FOXH1, FOXN3, NR1H4, DDIT3, ESRRG, ATOH8, SOHLH1, GMEB1, ZBED3, RXRA, AR, ST18, CREBZF, TFCP2L1, ZBTB33, ATF5, PGR, TFAP2E, HSFX1, PPARD, GRHL2, MYT1L, FOXP2,
ZBTB5, HNF4G, TGIF2LY, ZBED1, CREBL2, PPARG, SOX1, NR1D2, ESR2, ESR1, NR1I2, MYT1, SOX2, NR3C1, ZGPAT

Genes annotated directly: enables, IEA; IBA (8):
- ANHX (anomalous homeobox)
- DUX1 (double homeobox 1)
- DUX5 (double homeobox 5)
- DUXB (double homeobox B)
- HOXA11 (homeobox A11)
- NANOGP1 (Nanog homeobox pseudogene 1)
- NANOGP8 (Nanog homeobox retrogene P8)
- SRF (serum response factor)

Genes annotated directly: enables, IBA; ISA (291):
ASCL1, ASCL2, ASCL3, ASCL4, ASCL5, ATF3, ATF6, ATF6B, ATF7, ATOH1, ATOH7, BACH1, BACH2, BATF, BATF2, BATF3, BBX, BHLHA15, BHLHA9, BHLHE22, BHLHE23, CEBPD, CEBPE, CEBPG, CIC,
CREB3L1, CREB3L2, CREB3L3, CREB3L4, CREB5, CREM, CSRNP1, CSRNP2, CSRNP3, DBP, DEAF1, DMRT1, DMRT2, DMRT3, DMRTA1, DMRTA2, DMRTB1, DUX4L2, DUX4L3, DUX4L4, DUX4L5, DUX4L6, DUX4L7, DUXA, E2F2,
E2F3, E2F4, E2F5, E2F6, E2F7, E2F8, EBF1, EBF2, EBF3, EGR1, EGR3, EGR4, EHF, ELF1, ELF3, ELF4, ELF5, ELK3, ELK4, EPAS1, ERF, ERG, ETS2, ETV1, ETV3,
ETV4, ETV5, FERD3L, FEV, FIGLA, FLI1, FOS, FOSB, FOSL1, FOXA1, FOXA2, FOXA3, FOXB1, FOXB2, FOXD1, FOXD2, FOXD3, FOXD4, FOXD4L1, FOXD4L3, FOXD4L4, FOXD4L5, FOXD4L6, FOXE3, FOXF1,
FOXF2, FOXI1, FOXI2, FOXJ1, FOXJ2, FOXJ3, FOXL1, FOXL2, FOXN1, FOXO1, FOXO3, FOXO4, FOXQ1, FOXS1, GABPA, GATA1, HBP1, HDX, HELT, HES2, HES3, HES4, HES5, HES6, HES7,
HLF, HNF1A, HOMEZ, IRF4, IRF6, IRF9, JDP2, JUNB, JUND, KLF1, KLF10, KLF12, KLF13, KLF14, KLF15, KLF16, KLF17, KLF3, KLF6, KLF8, KLF9, LBX2, MAF, MAFA, MAFF,
MAFK, MESP1, MESP2, MGA, MLX, MLXIP, MNT, MSC, MSGN1, MXD1, MXD3, MXD4, MXI1, MYCL, MYCN, MYF6, MYOG, NEUROD1, NEUROD2, NEUROD4, NEUROD6, NEUROG1, NEUROG2, NEUROG3, NFAT5,
NFATC3, NFE2, NFE2L1, NFE2L2, NFE2L3, NFIA, NFIC, NFKB2, NFYA, NFYB, NFYC, NOBOX, NOTO, NPAS1, NPAS3, NR4A2, NR4A3, NRL, OLIG1, OLIG3, ONECUT1, ONECUT2, ONECUT3, OSR1, OVOL3,
PAX1, PAX2, PAX5, PAX8, PAX9, POU5F2, POU6F1, POU6F2, PROX2, PTF1A, RBPJ, RBPJL, REL, RELB, RFX2, RFX4, RFX5, RFX6, RFX7, RFX8, RUNX1, RUNX2, SATB1, SATB2, SCX
